GO term: cellular response to trichostatin A
Species: Mus musculus
Database: Gene Ontology annotations
Description: Any process that results in a change in state or activity of a cell (in terms of movement, secretion, enzyme production, gene expression, etc.) as a result of a trichostatin A stimulus.
Identifier: GO:0035984
Parent terms: is a response to trichostatin A; is a cellular response to antibiotic; is a cellular response to nitrogen compound; is a cellular response to oxygen-containing compound
Aspect: biological process
Evidence codes: IDA direct assay; IEA electronic annotation; IMP mutant phenotype; ISO sequence orthology

Genes annotated directly (6):
- Hdac8 (histone deacetylase 8): involved in, ISO
- Hdac2 (histone deacetylase 2): acts upstream of or within, IDA PMID:24137001
- Ezh2 (enhancer of zeste 2 polycomb repressive complex 2 subunit): acts upstream of or within, IMP PMID:24137001
- Actr3 (ARP3 actin-related protein 3): involved in, IEA
- Mef2c (myocyte enhancer factor 2C): involved in, IDA PMID:20181743
- Mir208b (microRNA 208b): acts upstream of or within, IDA PMID:24137001
